metal resistance: decreased (lead(2+))
Saccharomyces cerevisiae S288C, Saccharomyces Genome Database phenotype annotations

Parent terms: is a metal resistance: decreased

Genes whose perturbation gives this phenotype (6):
- BPT1 (ATP-binding cassette bilirubin transporter BPT1): null, systematic mutation set PMID:25240850
- GTT1 (bifunctional glutathione transferase/peroxidase): null, systematic mutation set PMID:25240850
- GTT2 (glutathione transferase GTT2): null, systematic mutation set PMID:25240850
- VMR1 (putative ATP-binding cassette multidrug transporter VMR1): null, systematic mutation set PMID:25240850
- YBT1 (bile acid-transporting ATPase YBT1): null, systematic mutation set PMID:25240850
- YCF1 (ATP-binding cassette glutathione S-conjugate transporter YCF1): null, systematic mutation set PMID:25240850
